Organism: Saccharomyces cerevisiae S288C
Source: Saccharomyces Genome Database phenotype annotations

Genes whose perturbation gives this phenotype (1):
- HCM1 (Hcm1p): null, classical genetics, increased protein carbonylation, an indicator of an altered oxidative stress response PMID:20847055

Phenotype: protein/peptide modification: increased (menadione)
Parent terms: is a protein/peptide modification: increased
